Gene set: Axenfeld-Rieger syndrome
Species: Homo sapiens
Database: Enrichr library Rare Diseases AutoRIF Gene Lists
Set type: genes associated with a disease
Resource: https://amp.pharm.mssm.edu/geneshot/

Genes (93):
FOXC1, RAB3GAP1, FOXE3, FAU, NDST3, FOXQ1, SH3PXD2B, SCD, MOK, NOTCH3, NEUROG2, CCND1, HSPA6, CSRP3, RAB3GAP2, SLC13A3, PITX3, TES, EGF, COL4A2, GJA1, MYOC, FLNA, COL10A1, COL4A1,
UGT8, TSC1, HP, MAK, CGA, PTGER2, BMP7, CYP1B1, FOXO6, FGF10, HMGN2, PTGER1, GLI2, PRDM5, ECD, HTRA1, PITX1, COL25A1, IHH, PAX6, PRL, SMYD1, LATS1, PTGER4, DLX2,
MSC, FOXJ1, RUNX2, LTBP2, UBC, MYOD1, MYF5, FOXF2, SNAP25, PTGFR, ATOH1, MSX1, OSCAR, PITX2, MEIS2, PLOD1, FH, BMP4, TRIO, POLI, PIK3R1, PAWR, AKT2, NKX2-5, MEF2A,
PBX1, POU1F1, ELOVL6, ENPEP, WT1, MYOG, PRSS12, INS, NODAL, PTGER3, TEK, F2, PLEKHG5, PTPN11, TSC2, LGR4, SHH, KARS1
